Gene list: PMC3174148__F4
Species: Homo sapiens
Database: Harmonizome dataset PFOCR Pathway Figure Associations 2023
Description: Predictive Power Estimation Algorithm (PPEA) - A New Algorithm to Reduce Overfitting for Genomic Biomarker Discovery (Pathway Figure Optical Character Recognition, )
Study: PMC3174148
Link: https://pfocr.wikipathways.org/figures/PMC3174148__F4.html
Set type: pathway

Genes (10):
- FABP4 (fatty acid binding protein 4)
- CNP (2',3'-cyclic nucleotide 3' phosphodiesterase)
- HLA-DRA (major histocompatibility complex, class II, DR alpha)
- EGR3 (early growth response 3)
- TP53 (tumor protein p53)
- CTSH (cathepsin H)
- PRMT2 (protein arginine methyltransferase 2)
- HLA-DOA (major histocompatibility complex, class II, DO alpha)
- TRPV2 (transient receptor potential cation channel subfamily V member 2)
- RFXAP (regulatory factor X associated protein)
